# histamine secretion by mast cell

Organism: Homo sapiens
Source: miEAA, miRPathDB GO Biological process mature

microRNAs (1):
- hsa-miR-221-3p
